Gene set: multiple chemical sensitivity
Species: Homo sapiens
Database: Harmonizome dataset GAD Gene-Disease Associations
Description: A syndrome that is an adverse physical reaction to low levels of many common chemicals. (Human Disease Ontology, DOID_4661)
Set type: disease
Association: gene-disease associations curated from genetic association studies
Measurement: genetic association by data aggregation from genome-wide association and other genetic association studies

Genes (16):
CCKBR, CYP2C19, CYP2C9, CYP2D6, CYP3A5, GSTM1, GSTP1, GSTT1, MTHFR, NAT1, NAT2, PON1, PON2, SLC6A4, SOD2, UGT1A1
